Organism: Mus musculus
Source: Enrichr library MGI Mammalian Phenotype 2017
Set type: genes associated with a phenotype

Genes (12):
- Fgf3 (fibroblast growth factor 3)
- Chd7 (chromodomain helicase DNA binding protein 7)
- Pax2 (paired box 2)
- Ntf3 (neurotrophin 3)
- Mcoln3 (mucolipin 3)
- Hoxa1 (homeobox A1)
- Chrd (chordin)
- Erbb4 (erb-b2 receptor tyrosine kinase 4)
- Tbx1 (T-box 1)
- Pou4f3 (POU domain, class 4, transcription factor 3)
- Rdh10 (retinol dehydrogenase 10 (all-trans))
- Aldh1a2 (aldehyde dehydrogenase family 1, subfamily A2)

Set: MP:0003703 abnormal vestibulocochlear ganglion morphology
